H3K27me3 HepG2 hg19
Homo sapiens, Enrichr library ENCODE Histone Modifications 2015

Set type: genes marked by a histone modification in a cell type, from ChIP-seq
Resource: http://genome.ucsc.edu/ENCODE/downloads.html

Genes (2000):
BRIP1, NVL, PCDHA7, AASDH, CDK5, GSTCD, DEFB129, KLHDC8B, NIPSNAP3A, NPM2, ZNF432, LOC100133315, COPS2, SNORA24, CD74, NGRN, CHAC2, ZNF585A, KCTD10, TREML4, ADIPOR1, NLRP13, RAB30, TAF9, ITIH4,
GBP4, SNORA50C, ZFP69B, CACNG6, H4C9, LOC285547, RPF2, DPY19L4, MIR4429, SLF1, NCBP2, PDE4D, TAF7, LRRC47, RNF181, MASTL, TMCO5A, ZBED8L, YIPF1, ZNF343, MX1, ZBED11, ZNF382, MIR4727, LIN28B,
RFLNA, POLR3D, ZNF589, ITCH, PTDSS1, IL4I1, RNH1, ABCC13, DHX30, NAP1L2, BRMS1, TRIML1, LY9, SLC10A4, SPRTN, XRCC1, PTPN6, MAP2K5, ADGB, BMS1P4, IL36A, MOB4, EEA1, SLC4A4, PITPNB,
MAPDA, LOC152217, ENTPD3-AS1, USP5, SH2B1, PPIL3, MRPL55, SS18, SPATA31D5P, CCPG1, SLC10A7, MARK1, CCDC39, DNAJC30, EXOSC8, CHORDC1, YTHDC2, CDIN1, ARPC5, BCL10, PDCD6IP, NFIB, ZNF581, RNF113A, RBM18,
JAGN1, PACRGL, PGBD4, RAVER1, ZSWIM3, ZNF440, PET100, TRIAP1, LOC100130581, MEST, DEDD2, TMEM79, TPT1, MOSPD3, PRORP, SENP2, LRG1, IFIT5, CENPQ, SPAG5, MIR4508, ZNF771, PDCL, APOBEC3C, LCA5,
METTL4, SP140, PCDHGB1, EIF2B4, KLF14, SLC25A38, PARK7, HIGD2B, HADHB, KIAA1191, IFT52, ICA1L, CDS1, DEPDC5, PTGES2, ADGRF1, CNP, SORCS1, EOLA1, ERCC8, THG1L, SIPA1L3, TCF23, NPM3, TYW5,
RECQL5, ARMC10, ABCG2, PLEKHG2, ITGB3BP, C1GALT1C1, IQGAP2, ESPL1, ACADVL, PABIR1, MIR2682, TRIP11, COIL, CXCL3, CCNL1, NLRP5, ENO3, ZSCAN30, TMEM126A, AHI1-DT, PRR19, ZSCAN22, NPL, NEMF, PSMD13,
DEFA3, ORC2, ABLIM1, LNPEP, TGS1, FAT4, HCST, RIBC2, DFFB, FTCD, RPS25, LOC643923, ASB16, NBL1, CDKL3, AGFG2, FHIT, ADAM2, TMEM267, MIR1250, COG8, PLCXD1, LOC284837, DCTN5, CCDC124,
PLEKHA4, HNRNPU, ERGIC2, SLC7A10, TIAL1, ZNF253, TOPBP1, CAPN10, ZRANB3, LOC100129620, CCDC28A, G6PC1, PAGE5, SLC5A5, TET2, COA5, ELOA2, IKZF2, AMPD2, CARD8-AS1, RNF217-AS1, EREG, SNORD42B, TOE1, AIG1,
ZNF559, SP110, TRIM54, TMEM51, TSEN2, B4GALNT3, TAFA3, NOVA1, CCT5, NDC80, MICOS10, ORC3, STK11IP, NDUFAF3, FBN3, STYK1, GCKR, LOC100287944, ADGRF3, WDFY3-AS2, WDR3, TMED9, DGCR5, GALK2, UBXN1,
UQCRC2, COL19A1, CENPH, NDUFAF2, MOSPD1, TCOF1, DNAJC24, NUBP1, C4orf33, COL9A2, EFCAB7, LRRC74A, PBXIP1, SHQ1, GIN1, LOC100134868, ERCC6L2, PPIL4, IL34, SRARP, A2M, ARHGEF6, AFG3L1P, TTI2, DSC2,
FBXO47, AP3S2, BAGE2, MED12, BTN2A3P, GPHN, CCDC121, PPP4R3B, C2orf15, EXOSC7, MRE11, GOLPH3L, CLDN19, DUS4L, TMEFF2, CRYZ, ASB3, MRPS31, MIR484, TLCD5, GPR142, MTRR, FAAP100, TMEM205, KCNV1,
RMST, SDC4P, DMGDH, LINC02716, GAP43, RPL7, USP15, KHDC1L, PPID, MR1, DCK, LANCL1, SNRNP200, SF3B3, LOC100507557, TCEAL9, OPA3, ATP5MF, ISY1-RAB43, TMEM62, TMEM208, ZNF391, TSNAX, LOC100507589, BICRA,
TAS1R3, MIP, CHI3L1, COL5A3, LAIR1, EDC3, LRIF1, RBMX2, TXNRD2, MFAP5, RASAL3, PTPRO, SUMO1, SPIN3, ZC3H12D, PRPF38A, TGM7, DPY19L2P4, C22orf23, PYGO1, TP53BP1, FBXO9, ZNF20, CDH16, REC114,
DCAF12, SMIM15, RLN3, ZNF14, WFDC8, BANF1, PMM2, C4orf36, H4C16, RFPL3S, RBIS, FAM111A, OGFOD1, XG, CD24, KLC4, ZBTB8A, MTBP, FMC1, SCGB1A1, STOML2, LOC100289509, TAF13, LCMT2, AMER1,
GPATCH11, PSMA8, TTC1, RAPGEF6, TTC23L, MAPKAPK5-AS1, ZNF530, ZNF747, RPP38, TNFRSF14, MASP1, ACLY, LOC100270746, MYNN, COP1, COX11, LALBA, FAM13B, ABCC5, SERPINB7, PEX2, SCNM1, NALCN, SLC35A4, ZNF616,
SPNS1, IL17D, RAD51B, KLHL26, COL21A1, ZPR1, ACTA1, ZSWIM1, SURF1, WNT1, ZNF284, SMARCB1, ZMYND11, SNORD48, TMEM43, BUD31, ALG11, TFPI, HAVCR2, MAP2K6, H2BC8, GRIK1, MGP, GCNT3, PRUNE1,
MRPL11, LRRC49, MECR, FBXL18, GGCT, CWC27, PDCD7, FAF1, TMEM100, PORCN, PLBD1, ZNF275, PHYHIP, TM9SF2, GRIP1, RTRAF, NEU2, SPATA18, SEC24C, COX15, SLC25A5-AS1, CNOT2, PRMT9, TNFRSF13C, CLRN1-AS1,
MTFR2, LOC144486, KCNH3, SPRR2C, GLRB, STXBP5L, GRAP2, LOC554201, SERBP1, S100PBP, KBTBD3, MRPL27, SMDT1, SUPT6H, RANBP6, SON, LOC100288842, TRIM71, DDX1, INTS12, TRAF3IP2, MIA2, OTUD4, ORC4, NR1H2,
PITPNC1, FBXO38, ACTMAP, PLEKHA8P1, METTL16, ZNF248, P2RX6P, GINM1, STXBP4, LOC648987, BBS7, BBS5, PTPA, CCIN, SUSD4, PNRC1, KICS2, PBLD, MCM8, BET1, ORC6, ZNF883, KRIT1, PTPRU, POLD3,
NOP10, FPR2, DNTTIP2, CABYR, SFI1, BTN3A2, APRT, WDR55, LOC152225, MIMS1, IGLL1, DDX54, MRPL57, EPHA3, ATG4B, GKN2, CD2BP2, CTNNA3, TEKT3, DEFA10P, RHOD, BCKDHA, STAM2, DYNC2I2, TOP3A,
ITGA7, TRIM9, DAGLB, TAFA2, IFNL1, TTC9C, MST1, FUBP1, PANK2, THAP2, CTSB, GALNT5, DQX1, ATP6V0D1, BROX, GDAP2, VASP, CCDC138, ANAPC1, TUBB3, KCTD16, ST20-AS1, LRRC40, ECPAS, LOC100507605,
BBS4, CMSS1, COMMD6, CES1P1, B9D2, H2AZ1, ARHGEF26, LOC100130987, STK31, ZNF266, DCUN1D5, POP1, TAF1A, CDKN2AIP, NUDCD2, LOC100507053, PCDH17, MUTYH, SMCR8, HEATR1, MAP3K13, ISY1, HNRNPKP3, PRPF4, FAM199X,
RNASE11, MCEE, ZNF337, GTF3C1, SRSF11, LOC100131047, SGO1, TLE2, CCDC169-SOHLH2, CASR, SLC12A6, ZRSR2, LRRC25, CYP4F22, SERPINB8, HSPA13, SNX16, NUP160, S100A13, EFR3A, CES4A, ZCCHC17, NDUFA9, POLR1A, THAP9,
LRRC8D, PMS2P4, DCPH1, TCP1, ATR, LYRM1, PMP22, GDF5, SLC25A19, TMEM128, ARID5B, DHODH, COA7, TRIM21, IQCH, VPS25, STK36, PRPF31, MTMR2, KLHL18, RAB27A, INO80E, ARFIP2, LOC728558, BATF2,
SNAP47, TFDP3, SGF29, ERAL1, NFE2, CSTF2T, CLDN18, AK4, GORAB, RBM43, PCDHAC2, FGF4, ZNF708, SCAND3, P2RY8, TUBGCP4, AUNIP, NR5A1, CUL9, CES2, KDM4D, POLE3, ARL6IP4, MIR330, GOLM2,
RPP38-DT, MLF2, KDM8, UMPS, ARSJ, KCND2, FAHD2A, NEU4, CWC25, PTRHD1, PIGO, DDX17, GLTPD2, DNMT1, ANKRD13C-DT, MIR519B, EIF6, NPW, SCARNA16, LOC644145, LOC728012, TUBE1, TRMT1, CSTA, MIRLET7I,
KCTD18, TNFRSF11A, C9orf43, MIR3661, NKAPP1, COPZ1, SULT1C5P, SNORA13, CHL1, ZNF493, MIR3189, MIR375, ATP10D, MYO19, B4GALT3, GTF2H3, NUF2, EAPP, LRRCC1, DPY19L1, CDC26, CALML6, OR8B8, FRMD8, SBK3,
GABPA, GLIPR1, KCNJ2-AS1, RPL8, SNORD75, UGT1A10, SLC30A6, HEATR5B, LAPTM4A, ZNF878, SCYL2, PSMC5, GALNT8, NSUN3, KRT81, DHX29, PYDC1, TSNAX-DISC1, TAF3, ARPC1A, NKPD1, LOC100500773, MFRP, ARHGEF12, COQ10A,
SVBP, SLC35A2, MVB12A, NDUFS4, MRPL4, AGBL2, POLB, TSPYL4, PDZK1, ABCG8, CEP78, CYP4F8, IK, H2BC7, ANAPC10, FBXO48, ZNF142, RPL23, TMPRSS9, MIR1258, CA5BP1, MRPS11, SNX33, THAP1, LRRC57,
BABAM2, INTS14, CFAP210, GCFC2, VLDLR, PIF1, MIR4694, MIR4330, ZNF70, ADGRF2P, IFI27L1, RNF40, ISCA2, DYNLRB1, SPATC1, SAYSD1, CTSO, POC1B-GALNT4, AHSA1, CMC2, SLC5A6, TTC24, BPNT1, ARK2N, TCEAL8,
EIF1AD, GTPBP3, ORC1, KIF15, MOS, ZBTB47, PLCD4, EAF2, SLC25A14, ERLEC1, PPP1R7, PEX6, VAC14, ZNF107, SH2D7, LPXN, PDE7B, FBXO4, ZNF629, PCGF1, LOC157273, POLL, RABGGTB, FREM3, PRNP,
ACTR3C, LASP1, DAP3, SNORD43, GARS1, LINC02908, PRH1-PRR4, ZDHHC3, MIR4294, ERICH6B, AHSP, ATAD1, PJA1, PSMA2, FAXDC2, MAU2, MOCS1, IFIT3, SRP54, FAM174A, CACNA1A, HVCN1, LZIC, BCL2L12, MIR423,
TAPBPL, THUMPD1, CEP44, UCA1, LOC100132774, SDHD, KRT18P55, GNS, MTX3, CAPRIN2, ZNF561, MRTO4, LOC644714, SETD4, RO60, RNF44, CAST, OAS3, LOC100507032, SACK1B, NUP188, NECAB1, MIR216A, CEP162, PIGU,
CCDC34, MRPL46, NAPG, NMNAT2, UEVLD, DDX5, SLC35A3, SNORA57, UBE2G2, PLAUR, EFTUD2, ZFYVE19, LDLRAD2, TMEM51-AS1, RPS6KB1, RIMOC1, CCDC97, SF3B4, DESI1, ASXL3, MRPL49, CRCP, MYOF, STEEP1, IKBIP,
HLA-DQA1, PKD2L1, AGPAT5, MIR1292, FAM169A, RNGTT, METTL18, LOC219347, PRSS8, HLA-L, WDR7, ABCA11P, METTL25, CAP2, SP7, WDR48, MRPL19, MYADM, POLR1C, ZNF815P, CYP2J2, SLC25A6, LRRC8E, BDH2, SRGN,
TRIM4, OR5E1P, MIR933, ZCCHC9, MIR1324, CAMKMT, TMEM91, PSG1, SEC22C, RPS4Y1, GIPC2, PIP4P2, NECAP1, KIF20A, IQGAP3, CCT6A, CHMP1B, BTN3A3, MMS22L, LOC339874, FCF1, AP3B1, RDM1, WDR75, RBBP5,
HIPK3, LRP2, H4C1, AKIRIN2-AS1, SNORD49B, SUPT5H, TNFAIP8, SUGT1P1, ATP6V1E1, FAF2, NSMCE1, C3orf80, KCNAB1, KLF7, MDC1, MRPL32, GTF2F1, GLIDR, C19orf47, DHFR2, MRPL12, DNAI3, SKIC3, YJU2, POLR2K,
CD96, HACD3, CLCN6, GYS1, TBC1D9, THOC1, XAB2, NBPF1, NUFIP1, WASHC5, NUDT9, DCTN6, FAM53C, MCM3, DDO, STAT5A, MIR191, RBBP8, TMEM68, NABP1, SCGB1D4, COL6A2, GPATCH2, ANO6, APTX,
PRDM10, TPBG, ANAPC13, NDST3, KCNT2, UNC50, TSKS, LOC220906, OR8B4, LOC100506939, CRYBB2P1, JTB, DCAF8L2, ZBED3, PPWD1, CC2D2B, ERMAP, RPL3L, RLN2, NRSN1, EEF1AKMT2, CHSY3, DNPH1, CHMP2B, SH3BP5L,
RAD51, KHDRBS2, FILIP1, ATOH7, RAB3IL1, CSRP3, B3GALT5-AS1, PUM3, SNORA21, CNOT9, MINDY3, WASF1, ALG14, SAMD4A, UBR4, RRM1, TIMM13, TMEM216, DDX23, KIF20B, AAGAB, LOC100289511, GLOD4, ATP5MF-PTCD1, HDAC3,
CCL16, LOC401980, TCL6, RSL1D1, PMS2, SNORD26, LRRC46, SAFB2, UBXN2B, MFAP2, FAM13C, SNORD58B, XPC, SUGT1, PLCL1, FERRY3, RPS12, ELP4, LINC00574, CPNE8, IHO1, BTN3A1, MRPS7, ACP2, IMMP1L,
THRAP3, SOCS4, LYPD6B, LOC148189, MPI, ARFGEF1, TACR1, DEMA1, SPIC, FKTN, ATP8B1, SOX9, FGF2, SLC27A2, LOC100294362, PARP8, ZSCAN26, BAGE3, KLHL9, ATP6AP2, MS4A13, CDA, BCL2, RRN3, TMEM74B,
NUPR1, DDX24, CRYL1, SH2D5, STAT6, C12orf57, PABIR3, DDX20, ASTE1, CGGBP1, LILRA4, DUS2, ZIM2, NRM, ESCO1, KDM2B, NSMAF, ADAM5, POLQ, STX18, NIF3L1, PSTK, PALB2, GART, FAIM,
IQCB1, PROZ, TRHDE, CASS4, MMRN1, PCNT, ITFG1, NKAPD1, KBTBD6, DLST, SLC24A5, MTERF1, ANKRD18B, ARIH2OS, CFL1P1, ZMPSTE24, SLC25A21, MIR3184, YWHAH-AS1, ST7L, LOC100190938, PSMC3IP, LEF1, DLC1, YWHAZ,
SMARCA5, GORASP1, TEX9, SLC4A11, RAB3C, NOP14-AS1, NDNF, MRPS33, ANK2, NIPBL, DMAC1, SYDE1, OR4F6, SLC16A9, NUP153, PRC1, FBXL19-AS1, PNPLA4, SCAMP2, PLA2G4C, AHI1, LOC100506686, RTTN, DCST1, CGA,
CA5A, CXXC1, HIRIP3, THPO, ELOVL4, MRM3, SELENOF, PCDHB4, ZNF761, UFD1, SCGN, MRPL13, RNF152, LILRB4, SMARCA1, SYNJ2BP, TOMM6, NDUFAF1, MIR3655, ATG14, CDC37, CWC22, PARP9, DRAM2, MON1B,
UPF2, ZNF607, POLR2F, PLB1, KLHL38, CNNM1, ZFP69, ZNF529, KNOP1, RELCH, H2AJ, RNF25, PLOD1, RARS2, ARL6IP6, DHX38, PCDH10, GNG4, CHP2, DHX57, RABGAP1L, BBS12, KLHL12, ERMARD, SMIM26,
CIAO2B, PLEKHG7, MIR517B, TRAPPC4, NDOR1, LHFPL6, RTN1, TSLIG3B, ATG4C, MIR320A, WDR5B, ZNF480, PPP1R14D, CSHL1, ZNF136, NNT, GIMAP4, PCDHB2, CDH7, ADGRE4P, NMD3, PMS1, AFTPH, AGTR1, HPS1,
MRPL9, TMEM120B, SLC18A1, HS2ST1, LOC285540, MAT2A, GLDN, BCAS2, PARPBP, RTCA, HDHD5, LDHD, EMC7, PEX39, EIF2B1, ZNF169, LOC100499177, GKAP1, CDC6, RAB19, BHLHE40, LUZP2, CCDC27, ADAMTS19, AFDN-DT,
ATP7B, ZNF226, EDARADD, KIF4A, COMMD10, C11ORF48, ZNF573, GABPB1-IT1, LINC00575, BAGE, EPHA4, ZNF709, PAM, DSCC1, AOX1, CEP104, ARL6, EFHD1, USP9Y, ATOH8, CTSV, ZNF429, MLLT10P1, SLC17A6, PAH,
FCER2, DNAJC5B, SULT1C4, CARD6, AAK1, SLC9A8, CTNND2, DNAJB11, UBL5, CILK1, VPS35L, PLA2G15, ARHGEF26-AS1, ADH5, SNW1, PER2, MIX23, CEP20, LSM5, ZNF614, RASL10A, KCTD20, FLJ25758, HSPBP1, CAPN1,
PIGW, PFKFB4, ZSCAN10, OPA1, CD99P1, SQOR, RGS5, ITPA, MELK, GRWD1, ASPHD1, NIPSNAP3B, HELQ, TECPR1, MS4A3, MAP6, POLR1H, CXXC4, HMBS, ZSCAN5B, BAGE5, C17orf67, SLC25A53, ATL1, FBXL3,
ZNF416, CIMAP1D, SYNJ2BP-COX16, MCFD2, INTS13, NUAK1, KLK6, NUDT5, IFT74, NOP16, LARS2, RNF41, SMC2, CEP83, SNCA, TRIM38, MAP3K7CL, LIFR, VRK2, SNORD46, IFT46, SNORD52, SLC25A32, LZTFL1, NAGPA,
APP, BIRC2, CCDC170, ELF1, GSTO1, H4C3, CLNS1A, NUDT15, CSF1R, FGFR1OP2, RHEBL1, CFAP298, ARFGEF2, LINC00485, MTHFR, LOC649330, MORN2, DPH3, SIGLEC5, PTP4A1, MIR4741, PCDHB15, ZNF585B, ZBTB49, SLC2A13,
NAGLU, NKIRAS1, ACO2, FAM32A, C9orf85, PEX1, OAS2, NOL7, ISG20L2, HAUS2, LOC147804, LINC00326, GAS2L3, PPP1R12A, LOC388942, PON3, GMCL1, IER2, BCS1L, ZNF426, NPFFR2, CYP2B7P, APBA3, SIRT4, LINC02909,
ITPKC, TTK, ATPSCKMT, GANC, FBXW2, MIR4781, RNF182, SPATA6, APOC3, KIF9, DNAH6, TNFSF10, LAMB2, TP53I3, WBP11P1, WDPCP, ZFYVE26, ETF1, COPB2, TLDC2, SNX17, MRPL37, ZFC3H1, MOK, LRRK2,
FBXO36, PRDM5, ST3GAL3, FARS2, WASH2P, DIAPH2, VCF1, HERC6, TDP2, LYPD4, ARMC9, DNAAF10, PTCD3, LOC284578, NEUROG1, UTS2B, STAP2, POC5, KDM5D, BRAP, NDUFAF7, ZBTB26, POFUT3, ZNF528, NTRK3,
ALDH18A1, VPS13B, APOC1, NKX1-2, MIR1181, SRGAP1, SF3B2, TMEM40, RPSAP52, SLC2A1, ZNF483, MFSD1, HDLBP, PREB, AMTN, YY1AP1, HCFC1, AP1M1, LOC100287814, SNORD68, TSSK6, COL25A1, HCN3, LYAR, RIC8A,
SEC16B, SLEAR, DHPS, H1-5, HADHA, POP4, NDUFA2, ZNF271P, MTHFS, SYF2, LOC100505678, CDC23, RNFT1, OTX1, PTH2R, TFB2M, CYTH4, PEX12, HIGD2A, CAPZA1, COMMD1, LTAP1, TMEM67, CCDC169, DZIP3,
CCDC25, SRPK3, FZD5, TMEM25, DEFB127, RXYLT1, APH1B, CCDC171, METTL1, BYSL, FABP7, KCNQ5, PCNA-AS1, SLC51B, SOSTDC1, CFAP68, NSA2, CLHC1, ZNF791, HULC, LOC644248, TMEM192, CD44, B3GAT2, SELENOT,
VAMP5, DGKH, IFT70A, EIF3E, BBLN, GPRC5C, TMPPE, BTBD10, LOC728084, TAOK2, LOC339803, TTC21A, MSRB3, ARFGAP2, PASK, OPRK1, SEC31B, LINC02880, GHDC, DNAH5, PRR5L, ZNF776, MTFR1, CIMIP2A, DNAJA1,
SGK3, CLVS1, LOC100506844, MIPOL1, LIMA1, ZBTB7B, MIR3690, LOC100505648, TBCK, TMEM203, KANSL3, FRMD8P1, UBE2E2, IST1, DCDC1, EXOC8, PMEL, PNISR, ARHGAP31, PRDX2, CHCHD5, NLRP10, ZNF346, TTC16, TSPYL1,
METAP1D, DECR1, PNO1, YPEL2, ZNF33A, ZNF556, MMUT, ZNF830, PSMC4, BLOC1S3, WDR83, LOC646851, PHKB, RPS6KB2, SAFB, ZFTRAF1, PIGB, DTX1, RAMP2, FASTKD3, TRIM67, RYBP, SNRPD1, LLPH, NELFB,
RABL3, RFPL2, UTP20, MPHOSPH10, ZNF777, ZNF569, PDCD2, DPH5, ARX, TSPAN31, BHMT2, MED25, PREX2, LOC641515, MITD1, DCUN1D3, GLYCTK, USF1, RBM26, TMEM196, FANCF, CDK2, RFX5, AKAP12, CLU,
FBXL13, TMEM168, C1D, RIBC1, SCYL3, TARS2, SEPTIN9, LURAP1L, DCLRE1C, GANAB, TNFRSF8, TRAPPC13, PPP1R37, POLR2G, ACOT13, ATP6V1D, VTI1A, GNG11, SBDS, SNRPD2P2, NAA50, CC2D2A, KNTC1, AMPD3, CDKN2B,
EME1, UBAP2L, ZNF765, C22orf42, TBC1D23, FBXO30, USP44, CIDECP1, GAGE10, GGT7, SCLT1, BIRC3, NEK11, LAMTOR2, STK33, OLFML3, NLGN1, LOC100507421, ZNF76, LETM2, FNBP1L, BTBD19, CCDC122, NFU1, MIR3153,
SUCLA2, IGFBP6, CLDN9, LOC100288974, MED8, RTL4, ZNF182, FAM229B, DCAF16, YIPF3, CMTM3, MANBA, RAD17, PCYT1A, TCP11L1, TIMM8B, IFIT1, TMED8, SAMD8, SNORD54, CLRN2, CENPO, CENPP, WBP4, CAVIN1,
ZNF221, EXOC3L1, SPATA24, H2AC7, RNF121, TYW3, NKIRAS2, RPS14, LOC100630918, CDC123, TDG, WBP11, KLRG2, ZKSCAN4, LOC283867, IL12A, WDHD1, EXOSC9, UBR1, CWC15, POLR2J3, DET1, ANKRD49, SRA1, RIOK2,
IGBP1, PFDN4, EED, ZNF846, MATK, IFT22, UPRT, TSHR, GALNT4, NCAPG, CDC14A, AP5S1, RFXANK, UBN2, ABAT, ZNF79, CENPK, LYSMD1, H3C4, SPIN2B, KDM5B, CCDC50, EVPL, IFIH1, UQCR10,
GPALPP1, DIPK2A, GUSBP5, FBXW9, RAD51AP1, CBY1, DNAJC17, COG4, FARSB, RPRD2, HPS5, CCDC163, RNU11, LOC389791, MRPS12, ACAD11, EXOC3L2, SCML4, MIR548X, NUP107, ZBTB8B, CMPK1, RFPL1S, AAR2, CDC37L1,
TAS2R41, F7, C1QTNF5, INSL4, PTBP2, CEBPZ, HYCC2, CLCN4, ERI1, SMCO2, GUCD1, ZMYM1, PEG3, LOC284385, LDAH, TEFM, RLN1, UBE3B, RBM41, AFG1L, SLC9A2, RANBP2, TTC28-AS1, ZNF813, GUF1,
PCNX3, CRX, PRCC, LOC648809, CCDC159, GGCX, PAIP1, U2AF1, DSE, SEC23B, FSD1L, THAP4, RIOK1, QTRT2, RPL24, PCSK2, DSEL, DOLK, KIAA0825, PLAC9, RNF145, PPIL6, AQP4, ZKSCAN5, MRPL30,
DPM3, MAGI2, MAN2B1, KPNA1, AIDA, MICOS10-NBL1, TIMM10B, FCGBP, MRPS5, CASC3, SLC1A4, CCDC148, SEMA3E, ING1, PSME3, MX2, ZFY, NUP58, TMEM59L, COX7A2, PBDC1, PDAP1, NAA25, LOC440356, S1PR2,
CD55, CCDC9, FITM2, EAF1, CNN1, MTREX, ARL5C, ZSWIM2, PRSS57, MINDY1, ZSWIM8, TRPM6, UBXN8, MIS12, SNORD74, MBL1P, CDH13, VPS11, EIF1AY, POC1B, RNMT, LENG8, NDUFB6, DDX55, YARS2,
EMC1, PIH1D2, SPAG9, GFM2, SLC25A45, PGBD1, PPP6R1, PRKCB, FAIM2, DEFB118, ZBTB3, SDF2, LINC00426, ZSCAN31, ANKRD13C, GTPBP4, CCDC80, IRAK1BP1, COL11A1, NYX, ZNF410, LOC100133957, CCL25, LOC100131691, CLEC7A,
MIR137, NUDT19, PREPL, SDHAF3, CRYAB, LOC389765, DIAPH3, COBLL1, FBXW11, FCRLB, KHDRBS1, RAMAC, PIGC, OTX2, ZNF10, ZNF319, PLS1, SLFN12L, SLC11A1, H2AC15, NDUFB3, NUP42, MRPS18C, TCEAL5, SZT2,
LILRA5, SLC52A1, LOC154872, IL12RB2, SIGLEC17P, UBLCP1, CS, GPR156, OR4D6, RERG, TNFRSF10D, ZNF345, POLD4, DPYS, RNF11, TRPC5, DYNLT5, GPAA1, CGB7, AREL1, CHCHD4, PSPH, CSDC2, GCC2, EDEM2,
MIR4754, CIRBP-AS1, SPAG16, MMACHC, CERKL, DACH1, GPR83, PPCS, TOB1, LOC100130557, LRR1, POPDC1-AS1, TRPS1, SLTM, NSMCE2, CSRP2, CXXC5, CEP57, OXCT1, DRC8, ANO3, PTCRA, BAGE4, TMEM123, MIR4309,
NMNAT1, CFAP69, NUP133, TIMM9, PALMD, LOC100506233, CBX5, ENDOV, CEMIP2, LEFTY1, KRTAP4-11, CLTC, C12orf60, OXNAD1, LOC100499183, SHISA5, LOC100131067, FAM161A, JAK2, MEPCE, ENPP1, DSN1, KCTD3, NACA, TOR1AIP2
